GO term: inositol-4,5-bisphosphate 5-phosphatase activity
Species: Schizosaccharomyces pombe
Database: Gene Ontology annotations
Description: Catalysis of the reaction: 1D-myo-inositol 4,5-bisphosphate + H2O = 1D-myo-inositol 4-phosphate + phosphate.
Identifier: GO:0030487
Parent terms: is a inositol bisphosphate phosphatase activity
Aspect: molecular function
Evidence codes: IDA direct assay

Genes annotated directly (1):
- syj1 (inositol-1,4,5-trisphosphate 5-phosphatase 1): enables, IDA PMID:15316017
